Organism: Mus musculus
Source: miEAA, GO Annotations indirect mature

microRNAs (77):
- mmu-miR-214-3p
- mmu-miR-7b-5p
- mmu-miR-329-3p
- mmu-miR-759
- mmu-miR-709
- mmu-miR-340-5p
- mmu-miR-342-5p
- mmu-miR-223-3p
- mmu-miR-30e-5p
- mmu-miR-5114
- mmu-miR-101a-3p
- mmu-miR-330-5p
- mmu-miR-1199-5p
- mmu-miR-199a-3p
- mmu-miR-466m-3p
- mmu-miR-181a-5p
- mmu-miR-182-5p
- mmu-miR-149-5p
- mmu-miR-466i-3p
- mmu-miR-7008-3p
- mmu-miR-17-5p
- mmu-miR-466o-3p
- mmu-miR-29b-1-5p
- mmu-miR-410-3p
- mmu-miR-466p-3p
- mmu-miR-466b-3p
- mmu-miR-344e-3p
- mmu-miR-467f
- mmu-miR-758-3p
- mmu-miR-3082-5p
- mmu-miR-344d-3p
- mmu-miR-466a-3p
- mmu-miR-6902-3p
- mmu-miR-342-3p
- mmu-miR-764-3p
- mmu-miR-7026-3p
- mmu-miR-7a-5p
- mmu-miR-298-5p
- mmu-miR-5135
- mmu-miR-1a-3p
- mmu-let-7b-5p
- mmu-miR-467g
- mmu-miR-3089-5p
- mmu-miR-320-3p
- mmu-miR-466q
- mmu-miR-1195
- mmu-miR-466l-3p
- mmu-miR-669c-3p
- mmu-miR-155-5p
- mmu-miR-122-5p
- mmu-miR-466l-5p
- mmu-miR-5133
- mmu-miR-876-5p
- mmu-miR-3074-2-3p
- mmu-miR-362-5p
- mmu-miR-128-3p
- mmu-miR-1b-5p
- mmu-miR-717
- mmu-miR-466k
- mmu-miR-425-5p
- mmu-miR-326-3p
- mmu-miR-466e-3p
- mmu-miR-297b-3p
- mmu-miR-466i-5p
- mmu-miR-23b-3p
- mmu-miR-146a-5p
- mmu-miR-377-3p
- mmu-miR-124-3p
- mmu-miR-3475-3p
- mmu-miR-218-5p
- mmu-miR-466f-3p
- mmu-miR-362-3p
- mmu-miR-466d-3p
- mmu-miR-150-5p
- mmu-miR-466c-3p
- mmu-miR-466d-5p
- mmu-miR-9-5p

microRNA set: cellular response to nerve growth factor stimulus (GO:1990090)
